Gene set: natal tooth
Species: Homo sapiens
Database: Harmonizome dataset HPO Gene-Disease Associations
Description: Erupted tooth or teeth at birth. (Human Phenotype Ontology, HP_0000695)
Link: http://compbio.charite.de/hpoweb/showterm?id=HP:0000695
Set type: phenotype
Association: gene-phenotype associations by mapping disease genes to disease phenotypes
Measurement: association by data aggregation

Genes (11):
- EHMT1 (euchromatic histone lysine methyltransferase 1)
- KRT17 (keratin 17)
- EVC2 (EvC ciliary complex subunit 2)
- FAM20C (FAM20C golgi associated secretory pathway kinase)
- DSP (desmoplakin)
- AMER1 (APC membrane recruitment protein 1)
- ZMPSTE24 (zinc metallopeptidase STE24)
- EVC (EvC ciliary complex subunit 1)
- MKS1 (MKS transition zone complex subunit 1)
- GLI3 (GLI family zinc finger 3)
- LMNA (lamin A/C)
